GO term: inner dynein arm
Species: Homo sapiens
Database: Gene Ontology annotations
Description: Inner arm structure present on the outer doublet microtubules of ciliary and flagellar axonemes. The structure of inner dynein arms is complex and may vary within the axoneme. Inner dynein arms are heteromeric, comprising 8 different heavy chains and various subunits. Inner and outer dynein arms have different functions in the generation of microtubule-based motility.
Identifier: GO:0036156
Synonyms: inner dynein arm complex
Parent terms: is a axonemal dynein complex
Aspect: cellular component
Evidence codes: IBA biological aspect of ancestor; IDA direct assay; IEA electronic annotation; IMP mutant phenotype

Genes annotated directly (6):
- DNAH7 (dynein axonemal heavy chain 7): part of, IMP PMID:11877439; IBA; IEA
- DNAH3 (dynein axonemal heavy chain 3): part of, IBA
- DNAI3 (dynein axonemal intermediate chain 3): part of, IBA
- DNAH2 (dynein axonemal heavy chain 2): part of, IMP PMID:30811583; IEA
- DNHD1 (dynein heavy chain domain 1): part of, IBA
- DNAH1 (dynein axonemal heavy chain 1): part of, IDA PMID:24360805; IEA
